Set: Low Vision
Species: Homo sapiens
Database: Harmonizome dataset DisGeNET Gene-Disease Associations
Link: https://www.disgenet.org/browser/0/1/0/C0042798
Set type: disease
Association: gene-disease associations curated from genetic association studies
Measurement: genetic association by data aggregation from genome-wide association and other genetic association studies

Genes (152):
PHOX2A, ELP4, IMPG1, SMC1A, CKAP4, ATXN7, SLC4A11, MARK2, ATXN2, MECP2, LY6E, ARL13B, CLN5, CLCN7, BBS12, TP63, CDKL5, LAMB2, NDP, CRYAB, PMM2, PDGFRB, AIPL1, TBP, ATXN1,
PRKCA, ACTB, OSTM1, COL18A1, CLN6, SLC52A2, MEIS1, PRPH, MAGEL2, RAF1, EMC1, VPS13B, PPT1, TMEM67, EFNA5, HTRA1, KCNQ1, TIMP3, IDUA, CEP78, ALG13, KARS1, GUCY2D, MSMB, ADA,
PHLDA2, SMUG1, RPE65, AARS2, SRD5A3, MARK3, PPP5C, SPHK1, CD40LG, LRP2, TENM3, PAX6, PCGF2, ROGDI, ERG, SMARCB1, PALS1, PRPH2, TXNIP, TGFBI, NUCLEOLIN, USH2A, NR2E3, CHRNA7, ATXN3,
RPGRIP1, CYP2U1, MYO7A, TRPM1, PRRT2, ASXL1, OAT, DDI2, EPHA2, MPEG1, RBP3, MFSD8, MST1, SERPINF1, CLDN19, TST, PROM1, OPA1, TAC1, SLC38A8, HEXA, H3-3A, KRAS, SYN3, UVRAG,
FOXG1, CSF2, CNTNAP1, CHM, CCDC102B, WFS1, RS1, TPP1, KIDINS220, VEGFA, MPDU1, BBS9, CNNM4, NR1I2, ABCA4, PEX6, ASNS, PITX3, CRH, PRPF6, TCIRG1, CHD7, SLC1A1, TMPRSS13, CEP290,
LMLN, RPS27, MYOC, F2R, ALMS1, TFPI, LRRK2, MTFMT, PBK, ADGRG1, CDH23, COL4A1, CEP250, CRX, MERTK, PLXNA2, CLRN1, LAMC2, PRKCB, TTK, PEX11B, TRAPPC3, SYMPK, EYS, AQP4,
IMPG2, CFH
